Organism: Xenopus laevis
Source: Alliance of Genome Resources disease annotations
Evidence codes: IEA electronic annotation

Associated genes (1):
- sar1b.L (secretion associated, Ras related GTPase 1B L homeolog): implicated via orthology, IEA based on SAR1B (Hsa)

Disease: chylomicron retention disease
A lipid metabolism disorder characterized by malnutrition, failure to thrive, growth failure, vitamin E deficiency and the absence of chylomicrons and apolipoprotein B48 post-prandially. It has an autosomal recessive inheritance pattern and has material basis in mutations in the SAR1B gene on chromosome 5q31.1.
Identifier: DOID:0060357
Synonyms: ANDD; Anderson disease; Anderson syndrome; CMRD; hypobetalipoproteinemia with accumulation of apolipoprotein B-like protein in intestinal cells; lipid transport defect of intestine
Parent terms: is a hypobetalipoproteinemia; is a Malabsorption Syndromes
